Organism: Homo sapiens
Source: Harmonizome dataset Tabula Sapiens Gene-Cell Associations
Set type: cell type
Association: gene-cell type associations by differential expression of gene across cell types
Measurement: gene expression by RNA-seq

Genes (100):
- SMKR1 (small lysine rich protein 1)
- CD80 (CD80 molecule)
- CD70 (CD70 molecule)
- EZR (ezrin)
- SPIB (Spi-B transcription factor)
- ATP2B1 (ATPase plasma membrane Ca2+ transporting 1)
- BAIAP3 (BAI1 associated protein 3)
- ADGRE5 (adhesion G protein-coupled receptor E5)
- EMP3 (epithelial membrane protein 3 (MAM blood group))
- TIAM2 (TIAM Rac1 associated GEF 2)
- TNFRSF13C (TNF receptor superfamily member 13C)
- CCR7 (C-C motif chemokine receptor 7)
- TNFRSF13B (TNF receptor superfamily member 13B)
- GNG7 (G protein subunit gamma 7)
- SHISA8 (shisa family member 8)
- LDLRAD4 (low density lipoprotein receptor class A domain containing 4)
- RALGPS2 (Ral GEF with PH domain and SH3 binding motif 2)
- ZBTB32 (zinc finger and BTB domain containing 32)
- RELB (RELB proto-oncogene, NF-kB subunit)
- PHF20 (PHD finger protein 20)
- TRAF3 (TNF receptor associated factor 3)
- FNBP1 (formin binding protein 1)
- FAM107B (family with sequence similarity 107 member B)
- SPAG1 (sperm associated antigen 1)
- PBXIP1 (PBX homeobox interacting protein 1)
- CD79A (CD79a molecule)
- UCP2 (uncoupling protein 2)
- RFX1 (regulatory factor X1)
- PTPN1 (protein tyrosine phosphatase non-receptor type 1)
- BANK1 (B cell scaffold protein with ankyrin repeats 1)
- LY9 (lymphocyte antigen 9)
- SWAP70 (switching B cell complex subunit SWAP70)
- ZFP69B (ZFP69 zinc finger protein B)
- POU2F2 (POU class 2 homeobox 2)
- SEMA7A (semaphorin 7A (JohnMiltonHagen blood group))
- ZDHHC23 (zDHHC palmitoyltransferase 23)
- ORAI2 (ORAI calcium release-activated calcium modulator 2)
- ZBTB24 (zinc finger and BTB domain containing 24)
- CD83 (CD83 molecule)
- PRDM2 (PR/SET domain 2)
- REL (REL proto-oncogene, NF-kB subunit)
- HIVEP1 (HIVEP zinc finger 1)
- SMCHD1 (structural maintenance of chromosomes flexible hinge domain containing 1)
- CYSLTR1 (cysteinyl leukotriene receptor 1)
- STAG3 (STAG3 cohesin complex component)
- ISG20 (interferon stimulated exonuclease gene 20)
- PRDM4 (PR/SET domain 4)
- N4BP3 (NEDD4 binding protein 3)
- ADAM28 (ADAM metallopeptidase domain 28)
- BLK (BLK proto-oncogene, Src family tyrosine kinase)
- IDS (iduronate 2-sulfatase)
- FSD1L (fibronectin type III and SPRY domain containing 1 like)
- WEE1 (WEE1 G2 checkpoint kinase)
- KMT2E (lysine methyltransferase 2E (inactive))
- TAGLN2 (transgelin 2)
- CDC42SE2 (CDC42 small effector 2)
- BCL2 (BCL2 apoptosis regulator)
- PWP1 (PWP1 homolog, endonuclein)
- SIK3 (SIK family kinase 3)
- TEX9 (testis expressed 9)
- SLC2A6 (solute carrier family 2 member 6)
- AP1S3 (adaptor related protein complex 1 subunit sigma 3)
- HLA-DRA (major histocompatibility complex, class II, DR alpha)
- SFMBT1 (Scm like with four mbt domains 1)
- PRCD (photoreceptor disc component)
- ARID5B (AT-rich interaction domain 5B)
- SIPA1L1 (signal induced proliferation associated 1 like 1)
- NFKB2 (nuclear factor kappa B subunit 2)
- PARP14 (poly(ADP-ribose) polymerase family member 14)
- CD74 (CD74 molecule)
- VPREB3 (V-set pre-B cell surrogate light chain 3)
- IFT57 (intraflagellar transport 57)
- ARHGAP24 (Rho GTPase activating protein 24)
- AFF3 (ALF transcription elongation factor 3)
- TTN (titin)
- YWHAH (tyrosine 3-monooxygenase/tryptophan 5-monooxygenase activation protein eta)
- PRPS2 (phosphoribosyl pyrophosphate synthetase 2)
- ENO3 (enolase 3)
- RHOF (ras homolog family member F, filopodia associated)
- CD37 (CD37 molecule)
- PARP15 (poly(ADP-ribose) polymerase family member 15)
- NCOA3 (nuclear receptor coactivator 3)
- TPM1 (tropomyosin 1)
- ABCA3 (ATP binding cassette subfamily A member 3)
- PEBP4 (phosphatidylethanolamine binding protein 4)
- ANKRD44 (ankyrin repeat domain 44)
- MMP11 (matrix metallopeptidase 11)
- HACD1 (3-hydroxyacyl-CoA dehydratase 1)
- SLC39A3 (solute carrier family 39 member 3)
- SNX8 (sorting nexin 8)
- OSBPL10 (oxysterol binding protein like 10)
- ORAI1 (ORAI calcium release-activated calcium modulator 1)
- SYNPO2L (synaptopodin 2 like)
- NAPSA (napsin A aspartic peptidase)
- DENND4A (DENN domain containing 4A)
- ZNF821 (zinc finger protein 821)
- PIKFYVE (phosphoinositide kinase, FYVE-type zinc finger containing)
- MYOM1 (myomesin 1)
- HAGHL (hydroxyacylglutathione hydrolase like)
- PLCG2 (phospholipase C gamma 2)

Gene set: Large_Intestine-b cell
b cell from large intestine associated with CL_0000236 (Tabula Sapiens)
